SK-MEL-24
Homo sapiens, Enrichr library DepMap WG CRISPR Screens Broad CellLines 2019

Set type: genes whose CRISPR knockout reduces the fitness of a cancer cell line
Resource: https://depmap.org/

Genes (336):
AAAS, ACHE, ACOT12, ADCY3, ADNP, ADSS2, ALDH7A1, AMD1, ANKRD11, ANKRD52, ANKS6, ANP32E, ARF3, ARID2, ATG9A, ATMIN, ATP1B3, ATP5MC1, ATP6V0D1, AZIN1, B3GNT4, BLOC1S3, BRAF, BRD2, BRD8,
BRIP1, BTAF1, C12orf56, C2orf69, C3orf38, CAD, CAND1, CARM1, CASC3, CCDC144A, CCS, CDK12, CDK4, CEACAM6, CEBPB, CENPP, CEP350, CEP55, CEP68, CGGBP1, CHKA, CHLSN, CHTOP, CIT, CLK2,
CLPS, CNOT4, COA6, COIL, COL7A1, COP1, COPS9, COQ5, COX10, COX11, COX19, COX6B1, CRIPT, CRX, CS, CSDE1, CTAGE9, CTBP2, CTDNEP1, CTDSPL2, CTU1, CYB5R4, CYP27B1, DAXX, DAZAP1,
DDA1, DDN, DDX19B, DET1, DHFR2, DNAJA1, DNM1, DPF2, DROSHA, DUSP4, ECT2L, EGLN1, EGLN2, EIF2AK4, EIF4EBP1, EIF5AL1, ELAVL1, ELP4, ENSA, FAM219A, FCHO2, FDX1, FIBP, FIG4, FPGS,
FRG1, FRG2C, FUT2, GABPB2, GATA3, GCLC, GFPT1, GLRX3, GLUL, GNPNAT1, GOT2, GPATCH1, GPI, H2BC15, H2BC18, H2BC21, HCRTR1, HES1, HNRNPA0, HSP90AB1, HSPA8, IFNLR1, IHO1, ILK, INHBE,
INO80B, INTS12, IPPK, IRF2BPL, ITGA9, ITGAV, JUND, KCTD10, KDELR2, KEAP1, KHDC4, KIAA1143, KIF20A, KIF20B, KLHL40, KMT2B, KPNA6, KRT17, KRT18, KRTAP9-4, LCMT1, LENG1, LGALS9B, LIAS, LIMS1,
LINC02875, LIPT1, LSM14A, LTBP3, LYRM2, MAD2L1BP, MARCHF9, MARK2, MATR3, MCM10, MCRS1, MEX3A, MIMS1, MOK, MON2, MPC2, MRPL51, MTF1, MTRNR2L1, MYB, MYCBP, MYG1, NAA30, NAGLU, NAMPT,
NDUFA10, NDUFA5, NDUFAF1, NDUFAF7, NDUFB3, NDUFB7, NDUFB9, NDUFC2, NDUFS1, NDUFS7, NDUFS8, NDUFV1, NDUFV2, NFYA, NIPBL, NMNAT1, NR2C2, NSRP1, NXT1, OGFOD1, OGFR, OPA1, OR10C1, OR4A47, OSBP,
OVCA2, PAGR1, PAICS, PALB2, PAXIP1, PDCD6IP, PDCL, PDE12, PDHB, PDXK, PEA15, PFAS, PFKFB4, PGM3, PHF23, PIGH, PIP5K1A, PLEKHN1, PMM2, POC1A, PPCDC, PPHLN1, PPIAL4D, PPM1B, PPM1G,
PPME1, PPP4R1, PPP6R2, PPP6R3, PRAC1, PRCC, PRSS50, PRUNE1, PSMF1, PXN, RAB11A, RB1CC1, RBSN, RCE1, RELA, RFFL, RFK, RGPD4, RHOA, RNF123, RPIA, RPL13A, RPUSD3, SACK1C, SCNM1,
SDHAF1, SELENOK, SEMA3F, SET, SETD5, SGPP1, SLC16A5, SLC1A5, SLC25A22, SLC31A1, SLC38A2, SLC4A5, SLC52A2, SMAGP, SMARCA4, SMARCC1, SNRPA, SOX10, SOX9, SP2, SPG21, SPNS1, SREK1, SRRD, SSB,
STK40, STX4, STXBP3, SYNCRIP, SYVN1, TAF12, TAF3, TAF4, TAF6L, TEPSIN, TFPT, TIAL1, TIGD1, TIPRL, TLCD1, TM7SF2, TMED10, TMEM127, TMEM97, TNS3, TRIM49C, TRIR, TSC1, TSC2, TTC14,
TUBA1A, TUBD1, TUSC2, TVP23C, TWF1, TXNDC17, TYMS, UAP1, UBE2C, UBE2G2, UBE2Z, UCHL5, UGP2, UMPS, UPF3A, USP19, UXS1, VAC14, VCPIP1, VPS16, VPS39, VPS45, VPS72, WASHC3, WDR48,
WDR54, WDR83OS, WNT7A, XPOT, XRCC1, YAF2, ZDHHC7, ZFAND5, ZNF155, ZNF24, ZNF33B
